# RP11-394J1.2

Organism: Homo sapiens
Source: miEAA, NPInter mature

microRNAs (2):
hsa-miR-330-3p, hsa-miR-491-3p
